Gluconobacter japonicus: curated Gene Ontology annotations
Source: UniProt-GOA
Evidence codes: IDA direct assay

flavin adenine dinucleotide binding (molecular function, GO:0050660)
- fdhL (Fructose dehydrogenase large subunit): enables, IDA PMID:23275508

fructose 5-dehydrogenase activity (molecular function, GO:0047904)
- fdhL: enables, IDA PMID:23275508

fructose metabolic process (biological process, GO:0006000)
- fdhL: involved in, IDA PMID:23275508
- fdhS (Fructose dehydrogenase small subunit): involved in, IDA PMID:23275508
- fdhC (Fructose dehydrogenase cytochrome subunit): involved in, IDA PMID:23275508
